# Neuritis, Autoimmune, Experimental

Organism: Homo sapiens
Source: Harmonizome dataset DisGeNET Gene-Disease Associations
Set type: disease
Association: gene-disease associations curated from genetic association studies
Measurement: genetic association by data aggregation from genome-wide association and other genetic association studies

Genes (32):
- AIF1 (allograft inflammatory factor 1)
- ANXA1 (annexin A1)
- APP (amyloid beta precursor protein)
- CAV1 (caveolin 1)
- CD14 (CD14 molecule)
- CD28 (CD28 molecule)
- CD40 (CD40 molecule)
- CD40LG (CD40 ligand)
- CD59 (CD59 molecule (CD59 blood group))
- CX3CL1 (C-X3-C motif chemokine ligand 1)
- CX3CR1 (C-X3-C motif chemokine receptor 1)
- DCC (DCC netrin 1 receptor)
- DHODH (dihydroorotate dehydrogenase (quinone))
- EPAS1 (endothelial PAS domain protein 1)
- EPO (erythropoietin)
- HAVCR2 (hepatitis A virus cellular receptor 2)
- HIF1A (hypoxia inducible factor 1 subunit alpha)
- HMGCR (3-hydroxy-3-methylglutaryl-CoA reductase)
- IL17A (interleukin 17A)
- IL1B (interleukin 1 beta)
- IL5 (interleukin 5)
- MMP7 (matrix metallopeptidase 7)
- MMP9 (matrix metallopeptidase 9)
- NOS2 (nitric oxide synthase 2)
- PTGS1 (prostaglandin-endoperoxide synthase 1)
- PTGS2 (prostaglandin-endoperoxide synthase 2)
- RHOA (ras homolog family member A)
- SPP1 (secreted phosphoprotein 1)
- TLR2 (toll like receptor 2)
- TLR4 (toll like receptor 4)
- TLR9 (toll like receptor 9)
- TNF (tumor necrosis factor)

Link: https://www.disgenet.org/browser/0/1/0/C0027814
